Organism: Mus musculus
Source: miEAA, miRWalk GO mature

microRNAs (16):
mmu-miR-9-5p, mmu-miR-124-3p, mmu-miR-24-3p, mmu-miR-30e-5p, mmu-let-7d-5p, mmu-miR-324-3p, mmu-miR-17-5p, mmu-miR-19b-3p, mmu-miR-425-5p, mmu-miR-190a-5p, mmu-miR-301b-3p, mmu-miR-26a-5p, mmu-miR-181a-5p, mmu-miR-149-5p, mmu-miR-340-5p, mmu-miR-134-5p

microRNA set: GO0007212 dopamine receptor signaling pathway
